Organism: Canis lupus familiaris
Source: Gene Ontology annotations
Aspect: molecular function
Evidence codes: IEA electronic annotation

Genes annotated directly (2):
- PDGFRL: enables, IEA
- PDGFRB: enables, IEA

Further genes annotated to more specific terms (1):
PDGFRA

GO term: platelet-derived growth factor receptor activity
Combining with platelet-derived growth factor receptor ligand and transmitting the signal across the plasma membrane to initiate a change in cell activity.
Identifier: GO:0005017
Synonyms: PDGF receptor activity; PDGF-activated receptor activity; PDGFR activity; platelet-derived growth factor-activated receptor activity
Parent terms: is a transmembrane receptor protein tyrosine kinase activity
Child terms with annotated genes: platelet-derived growth factor alpha-receptor activity (1); platelet-derived growth factor beta-receptor activity (1)
